Organism: Candida albicans SC5314
Source: Candida Genome Database phenotype annotations

Genes whose perturbation gives this phenotype (2):
- VMA7 (H(+)-transporting V1 sector ATPase subunit F): null, homozygous diploid, classical genetics PMID:15870472
- VPS34 (phosphatidylinositol 3-kinase): null, homozygous diploid, classical genetics PMID:15870472

Phenotype: resistance to chemicals: decreased (cobalt(2+))
Parent terms: is a resistance to chemicals: decreased
